PAX3-FKHR-20663909-RHABDOMYOSARCOMA-HUMAN
Homo sapiens, Harmonizome dataset ChEA Transcription Factor Binding Site Profiles

Study: PMID:20663909
Set type: transcription factor binding site profile
Association: gene-transcription factor binding site profile associations from low-throughput or high-throughput transcription factor functional studies
Measurement: association by data aggregation

Genes (1061):
STX16, CADM1, RALYL, GFRAL, LMO4, CLIP1, NLRP1, HEBP2, MED13L, CLLU1, IGF2BP2-AS1, CITED2, ARMH4, GBF1, CCDC180, RAB3IP, TSHZ3, HMCN1, PIK3R1, SYNM, RASSF4, WSB1, ODF4, DAB1, NT5C2,
TSPAN16, BCOR, ANK3, ARID5B, GADD45G, SPATA31B1P, FMN1, PTGFRN, FYN, ITSN2, CDH3, POMT2, SUCLG2, CGN, GCOM1, GPR135, H1-2, MEOX2, ZNF107, SEMA3D, TMEM131, BMERB1, BHLHE22, LARGE1, XRCC4,
SPTSSB, INPP5A, RGS9, SIPA1L1, TBL1XR1, GUCA1A, RXFP2, PKP1, MAGEB6, SNRNP40, PRR5, CLDN23, MAP3K8, NHEJ1, THAP12, DYNC1LI2, ERC2, NPTX2, BMP2, SLC25A26, SUDS3, CHD7, MIR99AHG, FDX1, TMEM74,
NHLH1, SYDE2, TMCO4, THG1L, ALOX15, VAX1, LDLR, GUCY1A2, COX10, PPHLN1, EDNRB, CFAP299, SEMA6A, SETD7, SLX4IP, EYA1, LUZP2, ENOX1, USP12, GALR1, PFN2, CAMK2D, SPP2, INPP4B, RPRM,
PALMD, HDAC5, MYO18B, CTLA4, SLC35F1, SGTA, CAMK1G, ZDHHC14, PKN2, CLEC14A, ATP11B, ARHGAP11B, ZNF462, CACNB2, GADL1, LRP1B, ANXA10, ELAPOR2, DOK5, TMEM260, TNFSF15, CHST8, SPCS3, TOX3, GDF10,
ADRA2C, POT1, PON1, CSRP3, ARHGAP26, NECTIN1, SEL1L, SCG2, CCDC140, EEF2K, HS1BP3, CRBN, RORA, SEC24D, LRRN2, CTU1, TRIO, TAFA5, IFI16, PDGFC, SLC24A3, SATB2, CCDC18, ZNF75D, KHDRBS3,
ZNF57, NUDT12, DOCK5, ADGRL3, MAGI2, PDCD6IP, ASCC3, DOCK8, SLC35B3, RPL10L, MME, STK32B, MPPED2, LRIG3, ADCY9, PPFIA2, FRY, F12, MCTP2, ADAMTSL1, PPIAL4A, FOXD1, PARN, MEIOB, KLHL13,
MTUS2, STIM2, ZBTB20, ATP8A2, PRSS23, CDH9, POFUT3, SCIN, OLIG1, THBS2, MEOX1, GPR107, RPS12, ATP5PF, N4BP1, IRAK1BP1, RYR3, CAB39, LOXL1, CHSY1, PTHLH, NCOR2, MID1IP1, OTUD7A, MRPL13,
PITX2, PSMB7, BARX2, JADE1, CCNI, NR4A2, MAP3K7, SS18, KLHL1, ALDH1A3, SOX6, PLXDC1, CTTNBP2NL, ARRDC3, PRDM12, NFATC4, RNF220, CBLB, ANKRD20A3P, DYRK2, ITPKB, MYF6, ADRA1D, SYNDIG1, MXRA5,
FBXO42, UBL7, MYCN, KICS2, MAP1B, C6, PIM1, TMEM131L, PARD3, ZNF385D, PRIM2, NTF3, ZNF608, ITGB8, ZNF555, SHROOM4, G3BP1, PPM1H, EFNB2, ATL2, ICOS, SPAG6, PRKG1, COL25A1, DNM3,
ZFHX4, KIAA1217, VTCN1, MAP3K2, USP29, OR1C1, MAGEC3, CRYBA4, MCC, ARL4C, WWOX, NCS1, GRTP1, ST8SIA1, TLX3, NRP2, GPATCH2L, SLC16A2, DCLK1, TGIF1, RFX6, TRAM2, CADM2, SLF2, CD9,
TOX, LRATD2, FGF8, NR5A2, NMBR, ADAMTS16, ERICH1, THSD4, TRPM3, PRUNE2, SEMA3C, PCDH15, ERRFI1, RSU1, XCL2, PDE5A, NAALADL2, DGKB, FAM170A, OSTN, FAR2, CHL1, SLC26A7, SLC10A7, SHB,
TLE1, PSME4, MED27, RNF150, ZNF648, STPG1, OR10W1, NHS, ACVR2A, CCDC170, MYO16, SYT2, ZNF568, COL21A1, GRIP1, COXFA4, HTATIP2, PLD5, LRRC3B, TTI1, MAGI1, TLN2, GRIFIN, BASP1, MRPS33,
MAGEA5P, CEP128, GLB1L2, TTN, ASB3, TMC3, RTL8B, CDH4, CEP350, SGMS1, EPHB2, RDX, KCND3, EEA1, ECPAS, PCGF5, KBTBD8, IL17RD, NINJ2, FGFR2, ZC3H15, ZC3H8, SPRY1, UBE2G2, DST,
PRKAG2, P3H2, TREM2, HECA, FAM81A, MTHFSD, RNF216, RXRG, ZNF703, RGMB, FCRLB, CCDC171, RHOBTB1, PEX5L, ZSWIM2, HAS2, ADGRG6, ENPEP, STARD13, ZCCHC7, ZFPM2, BCKDHB, COG2, SLITRK5, GPRC5A,
NOSIP, EYA2, KIAA1549L, ANKRD13A, ANGPT1, RAB38, SMIM15, PICALM, DRD1, PSMD1, SUPT3H, SMC3, ABAT, HS3ST3B1, EYA4, GAS1, WARS1, GADD45A, P2RX6, XRN1, CNBD1, TRIML1, TMEM132D, NETO1, CRISP1,
FHL2, SGPP2, PRKX, LRRFIP2, EDAR, FLRT2, IL4R, TAFA2, CGA, VRK2, MEGF10, ATRN, TMPRSS15, CHODL, RGS21, DCAF17, ELP1, KLHL42, SPTSSA, NOSTRIN, HSD17B7, CCDC190, ADRA2A, PACRG, SLC46A3,
OPCML, R3HCC1L, PSMG3, CDH8, SLC27A6, TBC1D23, POTEB, PCSK6, STXBP6, PDE4D, NAV1, PRRX1, FAT4, CRTAM, CRX, SDC3, FGFR4, GTF3A, IRAK3, GRIK2, P2RY1, NSMCE4A, SLC16A10, DIS3L, NAV2,
ARFIP1, LRRC61, CTNNBL1, UNC5D, MAP2K5, GALC, NXPH1, NFIB, NAV3, ECI2, CCER1, TLR4, ZNF331, CDH19, OFCC1, CCR6, ITGA10, CXCR4, DIAPH3, PREX1, NANOS1, FAM124B, SPINT2, PITPNM3, TEX13A,
KCNRG, TBCD, SLC7A7, MEX3B, TMTC1, MTIF3, PKD1L2, WDR44, CST11, LINC02694, FAM169BP, ABCC1, TCERG1L, KLRG1, TMEFF2, GOLM2, BHLHE40, HCK, PTCD2, DAPK1, UACA, ITGB1, ABTB2, ANKS1A, CYLC2,
ZNF365, ACSS3, SORCS1, MIS18A, GNAI1, UBE2E2, MAD2L1, GNAL, SVIL, PRKCE, LMO3, POU3F1, CALCR, ADAM28, TBC1D2B, MAB21L1, VEGFC, DPH5, ADARB2, CACNA1E, RAD51B, DKK2, ACTL7B, CLASP1, RERGL,
DPY19L2, BLID, ZNF704, PCDH10, TPK1, HTR1E, REPS1, DPP6, CTR9, DDX1, ZHX2, IGFBP4, GNRHR, SLC27A2, HMGA2, VGLL3, MRTO4, KCNC2, ITGBL1, ABI3BP, BCAR3, C4orf33, MMP3, FAM110B, CPD,
RBMS3, GALNT13, POU1F1, SYN3, PTPRR, PID1, SELENOP, SCARB1, TOM1L1, AMY1A, PIWIL4, HPSE2, DACT1, PDP1, ZEB1, ATAD2B, WDR70, FOXN2, HSBP1, WDR1, WSCD1, WNT5B, KCNMB2, STUM, PPP1R9A,
RUNX1T1, NEK7, GMPR, ATAD1, TNRC18, CDH5, NFKBIZ, NUP210, NRK, TLE3, DHFR, DAB2IP, PALM2AKAP2, USP3, TANK, TENM2, DMRTA2, RCHY1, ARID1A, ASS1, MAIP1, FOXA2, TOMM7, IRX1, CELF4,
FGGY, ZNF835, PIPOX, SCFD2, ADGRB2, ADGRL4, PSD4, MFHAS1, STK32A, TUT7, TAF8, ACOX3, ZNF334, LIMD1, SNX18, STAG3L4, PPDPFL, NEDD4L, AUTS2, DPP10, PTPRT, ARHGAP15, ALOX5AP, TGFBR3, BRINP1,
KCNA4, CHST9, TCHH, GRID2, ADAMTS15, HLX, CCDC198, FIGLA, UBC, SASH1, ETS1, NLGN4X, NCK1, GPR61, CEP152, FBXO31, ACTRT1, GRIA3, RASAL2, ROBO2, TENM4, FRG1, PPP1R3B, LDLRAD3, CDH13,
CABCOCO1, SLCO4C1, CSMD3, CELF2, ZNF804A, CDH7, TMEM61, GRAMD2B, UGT2A2, GOT2, DLG5, EPHA4, LRATD1, CTAGE1, CDK14, RUNX2, CT55, TNFAIP3, DDHD1, SOX5, RUNX1, RCSD1, FST, FOXF1, FOXO1,
TRIM33, REV1, SLC38A11, TBC1D22A, CDYL, FNBP1, PDE4DIP, HDAC9, EFNA5, CD55, BBS9, FRMD4A, POU4F1, ACER3, MARCKS, CAAP1, RAPGEF1, MAF, KCNH7, BTN3A1, NR2F1, TRAK2, CARD11, SPHKAP, SAXO6,
ADAMTS14, TFCP2, AP3B1, IGFBPL1, RXYLT1, PLXNA2, CREG2, CAVIN3, MSX2, VLDLR, GBE1, RGMA, MPDZ, ZIC1, TCF7L2, TMEM18, RRAGC, PDE3A, ETV5, KCNB2, CAND1, WDR31, COL28A1, TSC22D2, BMP10,
MAP2K6, IZUMO2, VASH2, SUMF1, ARRB1, RAB30, RNF213, RNF112, SLC4A10, CHST11, MAML3, CDK6, HSD3B1, ENC1, ZNF536, FSCB, MAGEB18, HSPG2, C10orf53, FGF10, MDGA2, NR2F2, ASTN2, JAKMIP2, PCDH7,
SYT7, DPH6, KIF26B, PTS, PPARGC1A, SSTR1, KLF7, DOCK10, PBK, MYO3B, NEDD1, RAD18, SLC45A1, RPS6KA3, PCSK2, GK, RGS3, FBXL7, LYPLAL1, NEURL2, ERBB4, FAM20A, GP6, CDH12, ENAH,
EPC1, ZNF483, WBP1L, TENT5A, GPHN, PLCL1, RHBDD1, ELMO1, MET, DARS1, KLF4, IQCH, RELN, GDAP1L1, SPANXN2, TXNIP, ZMYND8, LINC02914, TOX2, SNTG1, NELL1, OR5K2, BMP5, VCAM1, LNX1,
PLK2, TRPC4, NOG, RASA3, DDIT4L, RNF144A, MTMR7, MSI2, GABRG3, BTBD9, PDZRN3, KANK2, LRFN5, PODXL, DMRT2, INVS, MB21D2, MSRB2, THSD7A, SLC25A28, GRM3, BCHE, RUFY2, RIC1, KDR,
BAGE, KCTD2, CCNT1, KIZ, FAM107A, MYOD1, SLC38A1, EBF1, NAA11, SPAG17, CCDC83, MACROH2A1, FOXG1, LRRTM3, ADGRL2, LAPTM4B, CCDC80, SULF1, FAM89A, ANK2, KIRREL3, KCNMA1, ZEB2, IMPG1, DRC9,
ZNF217, CHMP2B, KHDC4, LRRC4C, PKHD1, BMP7, FLVCR2, CDH11, PRICKLE2, MOGAT1, ARID4B, LIPC, PPP1R16B, TEKT3, SRRM4, BCAS1, COLQ, NFIA, LINC01559, LRCH1, AOPEP, CSTF2T, CDON, LINC01587, SNN,
PROX1, KIF2B, INTU, HAO2, ANTXR2, TBC1D19, POU3F3, TES, PELO, NUP160, IL20RB, ELAVL2, IMMP2L, CNBD2, CIBAR2, SPRED2, QSOX1, PKP4, OSBPL2, DSEL, PPARA, VAV3, CA10, COL22A1, BMP2K,
SOX14, APP, ORC2, HMGB1P1, CBFA2T3, TMEM123, PCDHB14, FOCAD, NTSR1, APBB2, PEMT, VAPA, HIVEP1, ROBO1, LIMCH1, CD28, MN1, GSDMC, HSF2BP, OPRM1, LAMC1, NSUN3, MBTPS2, BAALC, PCNX1,
NUP35, CBLN2, WDR11, ZNF512, C5orf15, CLXN, SP8, PARD3B, SCARA5, C8orf34, PXDNL, IRS1, KCNIP4, KSR2, GOLGA7, H3-3A, MTPAP, KIF13A, SULF2, FLNB, ST6GAL2, STK24, SH3PXD2B, RTP4, ARHGAP42,
EPAS1, EDEM1, NEBL, PLAT, BCL11A, IRF8, JAKMIP1, CCDC3, ACKR3, LYN, NDFIP2, SHCBP1, ERO1A, STX11, SLC6A15, PLXDC2, ADAR, SSH2, ADGRB3, FAM163A, CHRNB3, IMPG2, RASA1, STC2, ALCAM,
MATN2, FAM47B, SPN, CIMIP1, APOB, WEE1, ZPLD1, PPCDC, ODAD2, SLC38A9, PDE10A, SMARCA2, OTP, CABLES1, ARL5B, NFE2L3, TGFB2, CTNNA3, PLCXD2, RBP2, MEIS1, SNX29, EXO1, SH3GLB1, PRR23E,
ZMIZ1, CPA5, UQCRFS1, EHHADH, QKI, SEPSECS, FZD8, PCDH20, PRKCA, NRG1, SPRR2B, GALNT17, COPS8, MAOA, ARMC3, MPP2, ARGLU1, PTPRD, STAG1, PDE1A, KIAA0825, SETBP1, PCDH17, CLMN, TNS3,
PPARG, DPYD, IGF1R, GK2, ASIC2, SGO1, COX7A2L, FOXL1, LRRFIP1, AP1S2, GPR137B, CDCA7, LMO1, TEX36, TOM1, SLC10A2, FIGN, CADPS, TOE1, TLE6, GRIN2B, PXDN, APBA1, MAK16, TMC1,
IFNG, NLGN1, PTGIS, EPHA7, C10orf71, MFSD2A, ITPR1, DUSP22, GPR63, NALF1, NPR3
